# adrenergic receptor activity

Organism: Xenopus tropicalis
Source: Gene Ontology annotations
Aspect: molecular function
Evidence codes: IEA electronic annotation

Combining with epinephrine or norepinephrine and transmitting the signal across the membrane by activating the alpha-subunit of an associated heterotrimeric G-protein complex.

Genes annotated directly: enables, IEA (9):
adra1d adra1b adra2b adra1a LOC100493940 adra2c adrb1 adra2a adrb2

Further genes annotated to more specific terms (1):
LOC116412276

Identifier: GO:0004935
Synonyms: adrenoceptor activity
Parent terms: is a G protein-coupled amine receptor activity
Child terms with annotated genes: alpha-adrenergic receptor activity (7); beta-adrenergic receptor activity (3)
